protein deubiquitination involved in ubiquitin-dependent protein catabolic process (GO:0071947)
Mus musculus, miEAA, GO Annotations indirect mature

microRNAs (14):
mmu-miR-129-1-3p, mmu-miR-129-2-3p, mmu-miR-129-5p, mmu-miR-136-5p, mmu-miR-149-5p, mmu-miR-181a-5p, mmu-miR-1896, mmu-miR-23a-3p, mmu-miR-29b-3p, mmu-miR-3064-5p, mmu-miR-3085-3p, mmu-miR-362-5p, mmu-miR-758-3p, mmu-miR-873a-5p
